mitotic G2 DNA damage checkpoint signaling
Sus scrofa, Gene Ontology annotations

A mitotic cell cycle checkpoint that detects and negatively regulates progression through the G2/M transition of the cell cycle in response to DNA damage.

Identifier: GO:0007095
Synonyms: G2/M transition DNA damage checkpoint; mitotic cell cycle G2/M transition DNA damage checkpoint; mitotic G2 DNA damage checkpoint; signal transduction involved in G2 DNA damage checkpoint; signal transduction involved in G2/M transition DNA damage checkpoint; signal transduction involved in mitotic G2 DNA damage checkpoint
Parent terms: is a mitotic DNA damage checkpoint signaling; is a mitotic G2/M transition checkpoint
Aspect: biological process
Evidence codes: IBA biological aspect of ancestor; IEA electronic annotation; ISS sequence or structural similarity

Genes annotated directly (1):
- UIMC1 (ubiquitin interaction motif containing 1): involved in, IEA; ISS

Genes annotated directly: involved in, IBA; IEA (4):
CLSPN CHEK1 DTL BABAM1

Genes annotated directly: involved in, IEA (20):
CDKN1A, FOXN3, PLK1, NOP53, TAOK2, BLM, FZR1, TAOK3, ABRAXAS1, DONSON, BRCA1, MBTPS1, ATM, BRCC3, BRSK1, NBN, TAOK1, RINT1, TRIM39, BABAM2

Genes annotated directly: involved in, IBA (5):
IER3, MRE11, MRNIP, TICRR, TOPBP1
